# myeloid progenitor cell differentiation

Organism: Danio rerio
Source: ZFIN single-gene phenotypes, by affected structure or process
Aspect: biological process

The process in which a precursor cell type acquires the specialized features of a myeloid progenitor cell. Myeloid progenitor cells include progenitor cells for any of the myeloid lineages.

Genes whose perturbation gives this phenotype (1):
- bloc1s2 (biogenesis of lysosomal organelles complex 1 subunit 2): (decreased occurrence) bloc1s2<ioz8/ioz8> ZDB-PUB-161011-12

Identifier: GO:0002318
Parent terms: is a hematopoietic progenitor cell differentiation
